Relations of Saccharomyces cerevisiae HKR1 in curated interaction databases, through Pathway Commons

HKR1 interacts with CCR4 (BioGRID) [PMID 29158339].